microRNA set: Highly expressed in Cardiomyocyte derived
Species: Rattus norvegicus
Database: miEAA, Cellular miRNAome Highly expressed mature

microRNAs (11):
- rno-miR-92a-3p
- rno-miR-181a-5p
- rno-miR-148a-3p
- rno-miR-10a-5p
- rno-miR-143-3p
- rno-miR-30d-5p
- rno-miR-27a-3p
- rno-miR-22-3p
- rno-miR-191a-5p
- rno-miR-10b-5p
- rno-miR-21-5p
